# PMC6861289-41598 2019 53490 MOESM11 ESM.xlsx-Up90 Vs6H SB AND DOWN-159 Common Elements In 90M DOWN CvSB And 6H Down CvSB

Organism: Homo sapiens
Source: Enrichr library Rummagene signatures
Set type: gene sets mined from supplementary tables of open-access papers
Resource: https://rummagene.com/

Labelled down (154):
FOXC2, UCK2, SAMSN1, NOL4L, PLA2G4A, SMAD6, CCN2, RARA, DDIT4, CCNB1, CCDC136, GDF6, STK38L, E2F8, ETV6, BUB1B-PAK6, SULT1B1, BHLHE40, FSTL3, SPOCD1, CLCN4, PRICKLE2, OSGIN2, FBLIM1, PFKFB3,
CCDC190, ALDH1A1, MDFI, KLF10, SLC7A2, HDGFL3, PTPN12, GABBR2, BIRC2, SPATA13, SOX4, ABL2, LYL1, MAFK, ATAD2, GPR4, SGK1, PMEPA1, KANK1, SNAI1, TRMT10C, MERTK, NEDD9, ANGPTL4, SGO2,
BPGM, HTR1D, GJA5, GADD45B, ARHGAP24, INHBA, HRH1, EEIG2, RHOB, LUZP1, ARL4A, PLK3, EDN1, MGP, LRATD2, NDC80, DHRS3, TACC3, PELI1, PER2, PALLD, LIPG, ESM1, CEP55, ARL5A,
NR3C1, SMC2, HIVEP1, WDR43, F2RL1, SMURF2, SMAD7, SKIL, DLC1, FBXO32, ZSWIM6, TNFSF15, NRARP, H1-5, H3C14, PRR15, CDCA7, SPAG5, RUNX1, ZNF697, PTPRE, PREX2, HES1, FLT1, IRF2BPL,
PPP1R3B, JAG2, ITGA11, LYPD1, SPSB1, SPHK1, NIFK, SIK1, H3C15, NEK7, ATP13A3, PAK6, HIVEP2, UAP1, MAP1S, SNAI2, CABLES1, TIPE3, PTGS2, JADE2, LIMS1, RGS3, NUSAP1, TCIM, ENC1,
RND1, FOXC1, DLGAP5, YAE1, ANKRD50, STC2, CTSC, HMMR, MKI67, H2AC7, ART4, TSLIG1, PLOD2, FZD8, DAAM1, BYSL, ABL1, GJA1, CCNB2, PDGFA, SPDL1, MPHOSPH10, YIPF5, FHOD1, RFX2,
H3C13, PNO1, MAF, FOXS1

Study: PMC6861289
